Organism: Homo sapiens
Source: ChEA3 tissue library, lymphatic
Content: genes co-expressed with the factor in samples of this tissue

Co-expressed genes (300):
CCDC14 CCNT2 ZNF12 ZNF678 POLI ZFP62 ZNF441 SMC6 DMXL1 THOC1 ZNF418 ZNF780B MEIKIN CARF ZDHHC21 ANKRD36BP2 FAM111A DMTF1 ATP2B1 CEP295 STRBP ZNF138 FAN1 SF3B1 SLC25A36
ZNF195 ZNF107 ZNF248 KMT5B IFT80 KNTC1 ZNF594 PRP4K CNTRL ICE2 CEPT1 TSC1 FLVCR1 ZNF644 EXOC1 TBC1D32 ZMAT1 ZNF737 BNIP3P4 ESCO1 GOLGA6L9 NUDT13 STK33 ITGB3BP TMEM168
ZC3H11A DOP1A ANKRD26P3 ZBED5 MON2 ZNF789 IGKV2D-26 XPO1 ZSCAN30 TDRD15 RP11-79J24.1 NAPEPLD CEP95 TTI2 TIA1 ZNF146 WDR5B RP11-52B19.1 AC010086.1 ZNF83 PCM1 TMEM182 MATR3 RBAK PARP15
C2CD5 TBCK ZNF224 L1TD1 GS1-124K5.2 RP11-12A2.1 FNTA RPL41P1 PHIP PDS5A RP11-313J2.1 RP11-447G11.1 TRPM7 ZNF559 PDE7A ETAA1 PPP4R3B RP11-147I3.1 RBM26 OGA RP11-454P7.1 ZNF37BP RIC3 SENP6 RFX3
ZNF700 BTAF1 ERBIN NUTF2P8 ZCCHC8 PTP4A1P3 OMA1 GCFC2 DCAF16 PPWD1 ZNF610 MFSD8 ZNF680 EPM2AIP1 CTD-2561J22.2 CNR1 IGKV2-26 ZNF226 ZKSCAN1 CMTR2 ZNF432 ABCA11P RESF1 ARF4P4 CDK14
TRMT13 RPL23AP33 ZNF836 PNISR TTC14 SP3 ZNF33A NUP42 ZNF493 SUCO AC003989.3 MTMR4 RALGPS2 TRIM60P18 DDX55 MTRF1 SCAF11 SCFD1 RP11-195E2.1 RP3-365I19.2 MS4A14 RP11-460N11.2 SYCP2L ZNF181 VN1R42P
NEMF ZNF257 ZMYM6 NKTR INTS6L RP11-287J9.1 PDIK1L TCERG1 ZNF510 NEU3 COG3 ATG4C ZNF616 CREBZF FMR1 HNRNPH1 MYO3B RP5-1092L12.2 RELCH RP11-488L18.4 RCOR3 RP3-405J10.5 PRPF39 PCDHGB3 ZNF253
MFN1 MRPL49P2 TUT4 PTPN2P1 PMS2 AC009541.1 CDH12P2 ZNF439 MTREX GLRA3 DNAJC10 ZBED8L BNIP3P41 ZNF33BP1 ZNF10 ZSCAN29 FSIP2 ZNF606 LUZP6 AGBL2 ZNF860 SNX29P1 PPP4R3A ZNF587P1 CHL1
MS4A1 LRBA U2SURP PGBD2 FBXO22 PCMTD1 DUS4L GUF1 ALG13 SLX4IP ZBTB41 MORC3 KRABD5 TLR10 BCLAF1 AC005776.1 PKN2 KRR1 RABEP1 RP11-400K9.2 CLK4 PPIP5K2 GTPBP10 NPM1P25 ZDHHC17
KRIT1 SMARCAD1 YES1P1 ZNF658 RP4-597J3.1 ATRX SREK1 KPNA5 UHRF2 GLYATL1B MAB21L3 CAND1 DDX6 RP11-746P2.3 ZNF559-ZNF177 FMO6P AHSA2P ATP8A1 KLHL14 ELMOD2 MYSM1 RIF1 FIGNL1 PTCD2 SLC18B1
THUMPD1 GOPC MTND5P5 SPG11 ZNF24 PRPF3 RP11-433A19.2 IQCB1 UBE2FP3 LTN1 BARD1 ZNF391 ZNF72BP AKAP9 KHDC4 ZNF117 ELP2 WDR75 NOC3L ZNF814 TIGD7 CCT6A3P ZNF587 DHX15 DPY19L3
RP11-57G22.1 SRSF10 CEP290 ZBTB37 TNRC6A ZNF549 PCDHGB2 STX7 GPCPD1 CDK5RAP2 TMEM167AP1 RBM39 ZNF431 CPSF6 XRCC2 MSANTD2 USP9Y ANAPC5 AGGF1P2 PTBP2 TAS2R3 OFD1 TPR THOC2 FAM177B

Transcription factor: ZNF84 (zinc finger protein 84)
